PC(20:4(5Z,8Z,11Z,14Z)/18:1(11Z))
Homo sapiens, Harmonizome dataset HMDB Metabolites of Enzymes

Link: http://www.hmdb.ca/metabolites/HMDB08432
Set type: metabolite
Association: protein-metabolite associations by manual literature curation
Measurement: association by literature curation

Genes (77):
- PLD4 (phospholipase D family member 4)
- PLSCR2 (phospholipid scramblase 2)
- ATP8A2 (ATPase phospholipid transporting 8A2)
- ATP9A (ATPase phospholipid transporting 9A)
- PCYT1A (phosphate cytidylyltransferase 1A, choline)
- ATP11C (ATPase phospholipid transporting 11C (ATP11C blood group))
- MOGAT2 (monoacylglycerol O-acyltransferase 2)
- ATP8B1 (ATPase phospholipid transporting 8B1)
- PLD3 (phospholipase D family member 3)
- LPCAT1 (lysophosphatidylcholine acyltransferase 1)
- PNPLA6 (patatin like domain 6, lysophospholipase)
- SGMS1 (sphingomyelin synthase 1)
- PLA2G6 (phospholipase A2 group VI)
- PEBP4 (phosphatidylethanolamine binding protein 4)
- PLB1 (phospholipase B1)
- PITPNB (phosphatidylinositol transfer protein beta)
- PLSCR3 (phospholipid scramblase 3)
- ATP8B2 (ATPase phospholipid transporting 8B2)
- PLA2G4C (phospholipase A2 group IVC)
- ATP10A (ATPase phospholipid transporting 10A (putative))
- ARFGAP1 (ARF GTPase activating protein 1)
- PLA2G10 (phospholipase A2 group X)
- PLSCR5 (phospholipid scramblase family member 5)
- LYPLA2 (lysophospholipase 2)
- PLSCR1 (phospholipid scramblase 1)
- ATP8B4 (ATPase phospholipid transporting 8B4 (putative))
- PLA2G4A (phospholipase A2 group IVA)
- ATP10D (ATPase phospholipid transporting 10D (putative))
- PLA2G2E (phospholipase A2 group IIE)
- PLA2G1B (phospholipase A2 group IB)
- LPCAT2 (lysophosphatidylcholine acyltransferase 2)
- PITPNM3 (PITPNM family member 3)
- PLA2G4D (phospholipase A2 group IVD)
- PLA2G2D (phospholipase A2 group IID)
- LCAT (lecithin-cholesterol acyltransferase)
- PLA2G4F (phospholipase A2 group IVF)
- PLA2G2A (phospholipase A2 group IIA)
- SGMS2 (sphingomyelin synthase 2)
- PLCD3 (phospholipase C delta 3)
- PLSCR4 (phospholipid scramblase 4)
- CHPT1 (choline phosphotransferase 1)
- LYPLA1 (lysophospholipase 1)
- PEBP1 (phosphatidylethanolamine binding protein 1)
- PLA2G4E (phospholipase A2 group IVE)
- ATP8A1 (ATPase phospholipid transporting 8A1)
- PLA2G15 (phospholipase A2 group XV)
- LRAT (lecithin retinol acyltransferase)
- PITPNM2 (phosphatidylinositol transfer protein membrane associated 2)
- PEMT (phosphatidylethanolamine N-methyltransferase)
- PCTP (phosphatidylcholine transfer protein)
- APOA5 (apolipoprotein A5)
- PLA2G4B (phospholipase A2 group IVB)
- PLA2G12B (phospholipase A2 group XIIB)
- SCGB1A1 (secretoglobin family 1A member 1)
- PLTP (phospholipid transfer protein)
- PITPNA (phosphatidylinositol transfer protein alpha)
- PLA2G12A (phospholipase A2 group XIIA)
- ATP8B3 (ATPase phospholipid transporting 8B3)
- PLD6 (phospholipase D family member 6)
- ABCB4 (ATP binding cassette subfamily B member 4)
- CHKA (choline kinase alpha)
- CEPT1 (choline/ethanolamine phosphotransferase 1)
- ATP10B (ATPase phospholipid transporting 10B (putative))
- PLA2G2F (phospholipase A2 group IIF)
- CLC (Charcot-Leyden crystal galectin)
- PCYT1B (phosphate cytidylyltransferase 1B, choline)
- BDH1 (3-hydroxybutyrate dehydrogenase 1)
- PLA2G2C (phospholipase A2 group IIC)
- ATP11B (ATPase phospholipid transporting 11B (putative))
- PLA2G3 (phospholipase A2 group III)
- PITPNM1 (phosphatidylinositol transfer protein membrane associated 1)
- PLD1 (phospholipase D1)
- PLA2G5 (phospholipase A2 group V)
- PLD2 (phospholipase D2)
- PTDSS1 (phosphatidylserine synthase 1)
- LPCAT3 (lysophosphatidylcholine acyltransferase 3)
- ATP11A (ATPase phospholipid transporting 11A)
